Organism: Homo sapiens
Source: CellMarker 2.0
Tissue: Bladder
Condition: Bladder Cancer

Marker genes (13):
- TFAP2C (transcription factor AP-2 gamma): experiment (PMID 33858483)
- KRT5 (keratin 5): experiment (PMID 33858483); review (PMID 33268841)
- KRT1 (keratin 1): review (PMID 32929335)
- KRT14 (keratin 14): review (PMID 32929335, 33268841)
- KRT16 (keratin 16): review (PMID 32929335)
- KRT6A (keratin 6A): experiment (PMID 33858483)
- STAT3 (signal transducer and activator of transcription 3): experiment (PMID 33858483)
- KRT6B (keratin 6B): review (PMID 32929335)
- KRT15 (keratin 15): review (PMID 33268841)
- KRT6C (keratin 6C): review (PMID 32929335)
- KRT72 (keratin 72): reported as KRT6; review (PMID 33268841)
- CDH3 (cadherin 3): review (PMID 32929335)
- CD44 (CD44 molecule (IN blood group)): review (PMID 32929335)

Cell type: Basal cell, Bladder, Bladder Cancer
Cell Ontology: CL:0000646
Papers: Identification of glycogene-type and validation of ST3GAL58 as a biomarker predicts clinical outcome and cancer cell invasion in urinary bladder cancer. Theranostics 2020 (PMID 32929335) | Advances in bladder cancer biology and therapy. Nature reviews. Cancer 2020 (PMID 33268841) | Subtype-associated epigenomic landscape and 3D genome structure in bladder cancer. Genome biology 2021 (PMID 33858483)
